Sweet syndrome
Xenopus laevis, Alliance of Genome Resources disease annotations

A skin disease that is characterized by sudden onset of well defined tender plaques or nodules accompanied by fever, arthralgias, ocular inflammation, headaches and, rarely, oral or genital lesions.

Identifier: DOID:0080746
Synonyms: acute febrile neutrophilic dermatosis; AFND; Gomm-Button disease; PAAND; pyrin-associated autoinflammatory disease; SS
Parent terms: is a allergic disease; is a syndrome; is a Erythema
Evidence codes: IEA electronic annotation

Associated genes (4):
- mmp2.S (matrix metallopeptidase 2 S homeolog): marker via orthology, IEA based on MMP2 (Hsa)
- mmp9.2.L (matrix metallopeptidase 9 gene 2 L homeolog): marker via orthology, IEA based on MMP9 (Hsa)
- mmp9.2.S (matrix metallopeptidase 9 gene 2 S homeolog): marker via orthology, IEA based on MMP9 (Hsa)
- mmp9.S (matrix metallopeptidase 9 gene 1 S homeolog): marker via orthology, IEA based on MMP9 (Hsa)
